Organism: Homo sapiens
Source: MSigDB 2026.2.Hs, GO biological process

Members (881):
MYB, MASTL, PLK5, SPTBN1, MIR520A, PBRM1, THAP1, RAB11FIP3, KIF23, NEK3, H3-3A, CUL4B, CLTC, ANKFN1, SPHK1, MAD2L1BP, PSME3, PLK1, INCENP, PSMB7, TUBB1, CKAP5, FBXO43, CCNE2, HECA,
SKA3, CCNB1, CCNB3, RAD50, MBTPS1, DRD3, TM4SF5, EIF4G1, REEP4, FAM107A, ENKD1, CCNI2, CFAP100, INIP, BRSK2, MUS81, TACC2, PSMB4, JADE1, CDKN3, EME2, VPS4A, TUBB8, CDC16, H3-3B,
MEIS2, CCSAP, CIB1, EME1, IL10, PKHD1, PSME2, CEP126, CHMP2B, TSNAX, FGF10, ACVR1B, MIR195, EXOC7, PRKCB, WDHD1, LZTS2, ADAMTS1, USH1C, SLFN11, DCUN1D3, SMARCC2, TRIAP1, CTNNB1, MIR372,
KIFC1, BUB3, NSFL1C, CDK2AP2, PAFAH1B1, MAP4, INSC, CDKN1B, SMARCD3, BRSK1, IST1, CDC45, MTMR4, CCDC8, UNC119, CUL3, TRIM36, IER3, PBK, PRC1, WAC, CHMP7, BOD1, PPP2CB, TUBA3E,
BIRC5, FZR1, RFPL1, NEK6, CHMP4A, DMRT1, CKS1B, LCMT1, MAP10, PHOX2B, AVEN, EML1, EIF4E, FHL1, FOXC1, ACVR1, MIR222, BRCC3, BRD7, PSMB2, PRDM5, PIM1, FOXN3, BABAM1, IQGAP1,
CACUL1, STAG2, MKI67, MAPRE1, RCC1, DBF4, ZNF830, ARID1A, TUBA3D, NEK4, TTC28, CHMP1B, CHEK1, CDC23, CDKN2D, MIR21, NEK7, CCDC61, EPS8, CHMP3, CHMP1A, CDK3, EML3, TGFA, PPP2CA,
TPR, INTS3, DDR2, ZNF365, CNTROB, GINS1, AURKA, RB1, RTKN, ESPL1, TFDP1, TTLL12, TIPIN, LGMN, FAM110A, SPAG5, SMARCA4, VPS4B, HSF1, BRCA2, PSMB6, UBE2C, CENPH, PRP4K, USP8,
CLTCL1, CLSPN, XRCC2, NDC80, TBCE, KMT2E, FOXA1, KIF20A, BLM, RHOA, SETMAR, PTENP1-AS, HEXIM2, PKMYT1, CFL1, LATS1, NAT9, TUBGCP6, EXOC2, KCNA5, MIR30C2, FBXW7, ARID2, NKX3-1, MDM2,
ANAPC5, MIR134, E2F7, SKP2, ABRAXAS2, SPC25, DDX3X, USP29, CTDNEP1, INHBA, SNX33, KIF15, ETAA1, MBLAC1, RMDN1, SASS6, LSM14A, TOM1L2, CYLD, MIR29B1, KNL1, SDCBP, SAPCD2, CCNI, RASA1,
SMARCE1, MIR362, PKD2, MIR137, MTBP, TUBB2A, LSM11, TP53, TEX14, CCNH, ZC3H12D, UBD, ROCK2, GSPT1, TAOK2, TUBE1, FZD3, MIR19B1, RPA2, BRINP3, PHF13, CKS2, MIR892B, BCL7A, MIS12,
DBF4B, SETDB2, KANSL1, STMN1, MIR208A, CENPC, FANCD2, WEE1, ZWILCH, BMP7, RRS1, TUBA1C, CDKN2B, FBXO31, TFAP4, SMARCD2, RHOB, BROX, TAF2, PIN1, PRKDC, ZFYVE26, BBS4, BCL7B, CKAP2,
DYNLL2, UBE2E2, CDK6, ATM, RAB6C, RANGRF, ANLN, PRKCA, AAAS, HINFP, DTL, CUL5, IL1A, TICRR, CENPI, TUBA4A, INO80, DPF2, ANAPC1, KMT5A, MCM2, MIR29C, APPL1, PPP1R12A, NUDT15,
BARD1, DYNC1I2, BUB1, MAP3K20, MUC1, PDGFRB, PDXP, DLG1, CHMP4BP1, CLIP1, CCND2, PPP1R9B, KIF11, ILK, TUBB4B, CENPA, ABRAXAS1, HSPA1B, HDAC3, SPDL1, KANK2, DCTN3, SPAST, PARP3, RBX1,
TRIM35, PSMA2, TUBB, IER3IP1, DGKZ, SMARCD1, LRP5, ANAPC15, EPGN, PLK2, DPF1, KLHL18, HNRNPU, CDKN2C, SPART, YWHAE, ANKLE2, INS, ZWINT, PKN2, NEDD1, IK, TMEM8B, MIR15A, CCNF,
MIR519D, SIK1, HUS1, NUP62, SPC24, DCTN2, ATF2, PIBF1, STK35, PSMB5, UIMC1, DIS3L2, DCDC1, VCP, CCNE1, CDC14B, WDR62, DYNC1LI1, PRAP1, CDC25B, PTPN6, H3Y2, TPD52L1, CCNY, KHDRBS1,
NRDE2, RAD9B, CRLF3, APC, TMEM14B, UBE2S, TUBB6, NOLC1, MYBL1, H3-5, EREG, TTN, MYH14, EIF4EBP1, CDCA2, KIF18B, CDK4, RAD51B, PDCD6IP, ACTB, MIR520H, SKA2, TK1, RGCC, CCDC57,
TACC3, MYH10, CCDC66, PSMB3, NBN, ARHGEF2, MAD1L1, HTT, TUBA3C, HGF, PRMT5, ID2, KLHL22, INSR, HES1, KIF14, ABL1, WRAP73, SKA1, TUBB8B, ARF1, UBE2I, CDC73, CDK11A, KLF11,
ARL3, SMC1A, TAOK1, POLE, MNAT1, NCAPD3, NME6, PHIP, BAZ1B, NUSAP1, TIMELESS, TP73, USP26, ANKRD53, L3MBTL1, TPX2, NEK9, GTPBP4, BCL7C, H3-7, USP44, KIF4B, PTPN3, INTS13, TGFB1,
RAD9A, CHMP5, KIF3B, MAD2L2, AKAP8, DONSON, TOPBP1, FLNA, NCAPD2, CDC14C, NCAPG2, CEP57, GPR132, USP37, BCCIP, RCC2, MITD1, PPME1, EFHC1, PSMB1, PSRC1, DLGAP5, NABP1, SMOC2, MISP,
NEK2, CEP55, CENPT, AURKC, DYNC1H1, TRIM71, JTB, TTK, NAE1, MRE11, CDK7, CDKN2A, PPP6C, MCIDAS, RAB35, EXOC4, CDC7, BECN1, USP2, DYNLRB1, BRCA1, STAG1, MZT1, PDIK1L, BRINP2,
CUL7, KDM8, BAP1, CDC26, SMARCA5, LSM10, DCTN6, RRM2, YEATS4, CDK2, CDKN1C, FSD1, MIR638, UHRF1, ANAPC10, CCNA2, RRM2B, RAD17, NUF2, MIR515-1, MCM6, ANAPC16, MIR133A1, SPDYA, CDC25A,
CCNJL, SEH1L, CLASP1, EML4, MIR193A, ZNF268, RAB11A, KNSTRN, ATR, MAP9, CCNA1, TUBB3, MYO16, PINX1, LIG1, AKAP8L, EDN1, FBXO5, CCL2, CDC14A, NHERF1, PML, DUSP3, ERCC2, BCL6,
KANSL3, EXOC1, ZNF324, STAMBP, PIM3, CACNB4, AKT1, MIR29A, TRIP13, MIR214, RHOC, DPF3, NCAPH, TUBD1, CENPF, RAN, DUSP1, PSMA5, PDGFB, FBXL7, GEN1, ANAPC11, CLTB, EGF, DCTN1,
PSMA7, PRICKLE1, PTEN, WAPL, CHMP4C, SKP1, ANK3, CDC27, RRM1, TOM1L1, EXOC6B, GFI1B, TUBG1, RPS6KB1, ADAM17, ENSA, ANAPC2, NPM2, GEM, PRMT2, E2F1, LPIN1, ZNF207, CDC25C, RAD51C,
CHMP2A, NABP2, TUBA1B, CDK14, CUL1, MAP1S, STOX1, PIAS1, NEK11, CAMK2A, MYC, ACTL6B, TUBA1A, MYBL2, ASAH2, TCF3, APP, MCM4, TACC1, BTG3, TENT4A, RDX, RBL2, RFWD3, CCDC86,
CTDP1, CDK5RAP3, SMARCC1, PPP1R10, CCNG2, SMARCB1, GMNN, PLCB1, KPNB1, NES, PSME1, CHAMP1, CEP85, NUMA1, MCPH1, ARHGEF10, CCNJ, SCRIB, PHF8, APPL2, PTPA, PPP1CC, ANAPC7, CDK5RAP2, STIL,
SBDS, PSMA6, CCND3, XPC, SMC4, CDK11B, MIR221, CUL9, RPRM, BRD4, TUBA8, ABCB1, MELK, ZFP36L2, RAD21, SMARCA2, TTL, SIRT1, SEPTIN6, AFAP1L2, SDE2, UBE2A, TUBGCP2, KIF4A, YTHDC2,
TERT, MIR15B, EXOC3, IQGAP2, CEP250, H3Y1, CEP192, DYNLT1, KIF2A, EXOC6, MIR16-1, TNKS, KNTC1, EXOC5, PIM2, SPICE1, FBXL15, PABIR1, HECW2, RAE1, CETN2, PSMA3, GPSM1, CDCA8, TUBB2B,
OBSL1, DDB1, BRINP1, SMC3, CCNB2, LATS2, CDKN1A, HSPA1A, RACGAP1, IL1B, RINT1, RPTOR, TUBAL3, BCAT1, CPAP, MRNIP, XRCC3, RPS27L, CCNO, ECT2, MIIP, KIF20B, ANAPC13, CDK10, IGF2,
ZFYVE19, SIRT2, INPPL1, CHFR, NCAPH2, CUL2, DRG1, PCNA, NAA50, NOP53, FBXW5, TAL1, DNM2, TBCD, NSMCE2, ROCK1, TUBGCP4, BMP4, DYNLL1, PLK3, GOLGA2, PPP2R2D, CYP1A1, CHMP6, HUS1B,
NIPBL, KIF22, CDT1, BANF1, RIPOR2, SNX18, CDK1, SETD2, TNF, RECQL5, ANKRD17, RAD51, GPNMB, CDKL5, CLASP2, KIF2C, CDC6, PKD1, PCNT, CENPW, DYNLRB2, KIF25, KATNB1, HASPIN, TAOK3,
DCAF11, IQGAP3, ANAPC4, DNA2, TUBB4A, NDEL1, ITGB1, POLA1, CEP97, EDNRA, TUBGCP3, REEP3, ANGEL2, KAT2B, RBBP8, TRIM39, CENPE, CIT, CHEK2, EGFR, ZNF655, KLHDC8B, EDN3, ARID1B, GAS1,
NUDC, CAV2, E2F3, MIR133B, ARPP19, TUBG2, DYNC1I1, CDC20, ARF6, MIR26A1, USP22, MDC1, SNX9, MAD2L1, AMBRA1, TFDP3, CCNG1, NCAPG, DAPK3, DYNLT3, CUL4A, RTEL1, SMC2, SUN2, RBL1,
MTMR3, ZW10, USP16, IGF1, CPSF3, NSL1, PSMA4, GNAI1, CCNP, PSMA1, EXOC8, AIF1, KCNH5, MEIOC, GJA1, MIR451A, RBM46, DACT1, CCND1, KAT5, BABAM2, FOXM1, CEP57L1, UBXN2B, FIRRM,
MIR495, E2F8, ASNS, RIOK2, MCM3, WEE2, AFG2B, KIF18A, AURKB, TUBGCP5, PHF10, MARK3, ZFP36L1, VRK1, MAEA, NDE1, ERCC3, CD28, BTC, WNK1, CLTA, CHMP4B, ACTL6A, CDC34, TTC19,
BUB1B, SON, GPSM2, KLF4, BORA, PPP5C

Gene set: GOBP_MITOTIC_CELL_CYCLE
mitotic cell cycle
Exact source: GO:0000278
